Chirocaine
Homo sapiens, DSigDB

Evidence: approved drug, PubChem bioassay activity

Targets (2):
- KCNH2 (potassium voltage-gated channel subfamily H member 2): IC50 13.0 uM
- SCN4A (sodium voltage-gated channel alpha subunit 4)
